Monocyte:Liver
Homo sapiens, Enrichr library CellMarker Augmented 2021

Set type: marker genes of a cell type
Resource: http://biocc.hrbmu.edu.cn/CellMarker/

Genes (100):
CXCR1 CLEC7A SIGLEC7 LILRB3 MS4A6A FCGR1CP CD300C P2RY13 CSF2RB TYMP ADGRE3 FCGR2A C1orf162 ITGB2 C3AR1 TLR2 NCF1B RNASE6 LYZ NCF4 JAML GIMAP4 SLC11A1 NCF1C VNN2
FPR2 FCER1G CSF3R FCGR3A CLEC12A HCK NCF2 FPR1 CD300LF MNDA TYROBP ITGAX CD300A NFAM1 SIGLEC5 CXCR2P1 FGR PTAFR CD68 S100A9 FCN1 LILRA1 LRRC25 MS4A4A FCGR1A
NCF1 MS4A7 CTSS CD163 IGSF6 VSIG4 C1QA CASP5 CYTH4 SPI1 TBXAS1 RGS18 TLR8 TREM1 CD300E MPEG1 SIRPB2 CYBB MS4A14 AOAH LILRA5 CD86 FGL2 MYO1F SIGLEC1
C5AR1 CEACAM4 AIF1 CCR1 FCGR2C CD300LB LILRA6 CSF1R CD14 LILRA3 HK3 CLEC4A LY86 S100A8 FCGR2B SIGLEC9 S100A12 ITGAM PILRA AQP9 LILRB2 CLEC10A CCR5 CEACAM3 FCGR3B
